HP_TOTAL_ANOMALOUS_PULMONARY_VENOUS_RETURN
Homo sapiens, MSigDB 2026.2.Hs, Human Phenotype Ontology

Total anomalous pulmonary venous return. Total anomalous pulmonary venous return refers to a congenital malformation in which all four pulmonary veins do not connect normally to the left atrium, but instead drain abnormally to the right atrium. [https://orcid.org/0000-0002-0736-9199]

Exact source: HP:0005160

Members (17):
ACVR2B, NIPA2, GDF1, NIPA1, ZIC3, DAND5, DAW1, ZFPM2, MMP21, CDC42, RPS15A, GPC3, NODAL, DHCR24, CFAP53, WT1, TUBG1
